# Mitochondria Enlargement and Apoptosis in Alzheimer's Disease

Organism: Homo sapiens
Source: Enrichr library Elsevier Pathway Collection
Set type: genes taking part in a curated pathway
Resource: http://www.transgene.ru/disease-pathways/

Genes (15):
APP, BAD, BAG1, BAX, BCL2, CASP3, CYCS, DNM1, DNM1L, FIS1, HSPA1A, MCU, MICU1, OPA1, SLC8B1
